microRNA set: regulation of phosphatidylinositol 3-kinase activity
Species: Homo sapiens
Database: miEAA, miRPathDB GO Biological process mature

microRNAs (24):
- hsa-let-7a-5p
- hsa-miR-126-3p
- hsa-miR-135a-5p
- hsa-miR-152-3p
- hsa-miR-155-5p
- hsa-miR-15a-5p
- hsa-miR-15b-5p
- hsa-miR-199a-3p
- hsa-miR-203a-3p
- hsa-miR-21-5p
- hsa-miR-214-3p
- hsa-miR-221-3p
- hsa-miR-23b-3p
- hsa-miR-29b-3p
- hsa-miR-34a-5p
- hsa-miR-34c-5p
- hsa-miR-424-5p
- hsa-miR-497-5p
- hsa-miR-503-5p
- hsa-miR-543
- hsa-miR-628-5p
- hsa-miR-663a
- hsa-miR-6732-5p
- hsa-miR-6838-5p
